ZNF117 (zinc finger protein 117)
Homo sapiens, DoRothEA, low-confidence levels D and E

Confidence scale: A (highest, curated) to E (lowest, predicted from motifs or co-expression)

Confidence E, positive mode of regulation (191):
INTS6L, SNRPB, ABCC5, LRRC34, FAM90A1, MEST, NAALAD2, GABRE, HHAT, RNFT1, CACNB4, FANCL, SLC29A4, CPS1, MAPK10, ADAM12, DMTF1, GSK3A, CARD8, RNASEL, BPHL, WDR27, PKN2, TF, TBL1XR1,
ATP1A1, IDH1, C5orf63, FCHO2, DMXL2, ENTPD1, ARAP1, KATNBL1, CAPN3, DNASE1, KLHL31, GSDMB, IFI44, TTLL3, UTS2B, AKT2, PURG, ASTN2, GPT, FAR1, SLC13A4, MPHOSPH9, CLN5, ELMOD3, CEP135,
HSPA12A, RGS17, STX6, LIG1, HMGN1, HMGN3, IP6K2, ZNF518A, FGFR1OP2, GRK3, HIBCH, PLIN5, KCND1, RARG, PHKA2, ZKSCAN1, KCNIP2, TET2, NPL, ERV3-1, ARHGEF40, DNAAF11, CYRIB, SANBR, LRRC37A2,
POGZ, ABHD3, KRABD4, LIMA1, DRAM2, GABPB2, WDR11, INF2, SEMA4F, STX16, TBCK, CSAD, ZNF788P, HACD2, ARMC2, SAMD9L, TRERF1, AHSA2P, FLACC1, TLCD5, C2CD2, RDH5, SGK2, EFHC1, NADSYN1,
CEP152, TYRO3, ITGA2, TCTN1, ANKDD1B, ZNF138, MTARC2, KLF8, TIA1, LRRC37A3, POLN, SUPT7L, MLXIPL, CCDC14, ORC6, ANO8, TNFSF13B, OGT, CIBAR1, ODF2L, PABPC1L, FAM111A, ZNF83, LVRN, TENM4,
SCN9A, INTS3, RUFY3, MYO7A, XPO1, ZSCAN30, SLC27A1, SPAG17, KIF27, STAT6, TMEM135, PABIR2, RGL2, CD46, MAST3, ZDHHC21, HOOK2, PECR, ZNF300, ATXN3, DNAH1, EPB42, ADAMTS13, TRAF1, ZNF431,
GPR137C, SLX4IP, SNX5, GLYCTK, INTU, BCO2, SPATA9, CUBN, TMEM218, PAN3, HP1BP3, ZNF493, NXF3, SLC38A6, MDFIC, MAMDC4, HNRNPA0, KPTN, TMEM144, C4orf33, RAD51B, RFTN2, TTC14, GPKOW, HACD4,
GABBR1, ZNF514, KNTC1, TLR5, SCTR, NIPSNAP3B, ZNF676, IFT80, ZNF558, GOLGA8S, CCDC125, NMRK1, QRICH2, NHLRC2, BTN3A3, PCDH9
